Organism: Xenopus laevis
Source: Gene Ontology annotations
Aspect: molecular function
Evidence codes: IEA electronic annotation; ISS sequence or structural similarity

Genes annotated directly (3):
- strada.L (STE20-related kinase adaptor alpha L homeolog): enables, IEA
- strada.S (STE20-related kinase adaptor alpha S homeolog): enables, IEA
- stradb.L (STE20-related kinase adaptor beta L homeolog): enables, IEA

Genes annotated directly: enables, ISS (4):
nbn.L, rad50.L, rad50.S, topbp1.L

Further genes annotated to more specific terms (7):
cdk5r1.S, cdk5r1l.L, cdk5r2.L, cdk5r2.S, mnat1.L, cdk5r1l.S, cdk5r1.L

GO term: protein serine/threonine kinase activator activity
Binds to and increases the activity of a protein serine/threonine kinase.
Identifier: GO:0043539
Synonyms: protein ser/thr kinase activator activity
Parent terms: is a protein kinase activator activity
Child terms with annotated genes: cyclin-dependent protein serine/threonine kinase activator activity (7)
